cell part morphogenesis (GO:0032990)
Caenorhabditis elegans, WormEnrichr library GO Biological Process AutoRIF

Set type: genes linked to the term through PubMed papers that mention both

Genes (180):
acaa-2, act-2, anc-1, apr-1, apx-1, ari-1.1, asp-1, bar-1, cacn-1, cdc-25.1, cdk-1, ced-10, ceh-2, ceh-22, ceh-36, ceh-43, cfz-2, che-12, cmd-1, cog-1, col-17, col-19, cul-1, cwn-1, cwn-2,
cyd-1, daf-11, daf-16, daf-18, daf-2, daf-22, daf-3, daf-5, daf-7, dhs-28, dlc-1, dma-1, dpy-21, dsl-1, dyf-11, egl-17, egl-20, egl-27, egl-30, egl-38, egl-5, elt-1, elt-2, elt-3, end-1,
end-3, fbf-1, fbf-2, fbp-1, fem-3, fog-1, fox-1, fsn-1, ges-1, gld-1, glp-1, goa-1, gon-14, gpr-1, gsk-3, hbl-1, hcf-1, hlh-16, hlh-8, hop-1, hpl-1, hpl-2, hsb-1, hsf-1, hsp-70,
hxk-1, ins-1, jmjd-1.2, lag-2, let-23, let-418, let-502, let-60, lig-4, lin-11, lin-12, lin-14, lin-15B, lin-17, lin-23, lin-28, lin-29, lin-35, lin-39, lin-40, lin-44, lin-48, lin-5, lit-1, lon-2,
lrr-1, mab-21, mab-5, madd-2, mdt-28, mec-2, mec-3, mes-2, mes-4, mes-6, mett-10, mig-2, mls-2, mlt-2, mlt-3, mlt-4, mnr-1, mrck-1, mup-4, myo-2, ndk-1, nekl-2, nekl-3, ngn-1, nhr-67,
nurf-1, oct-1, pat-3, pax-2, peb-1, pgl-1, pha-1, pha-2, pha-4, pie-1, pkc-3, plx-1, prdx-3, rho-1, rnf-5, rol-6, rpm-1, sax-7, sdn-1, sel-12, set-4, sfa-1, skn-1, skp-1, slt-1,
sop-2, spon-1, spr-1, sqv-1, sqv-2, sqv-6, ssu-1, sun-1, sup-35, sup-36, sup-37, sym-1, teg-4, tra-1, tra-2, trr-1, ttx-3, ubc-18, unc-34, unc-40, unc-5, unc-6, unc-73, unc-84, unc-86,
unc-87, unc-95, vab-3, wrk-1, xol-1
